Organism: Caenorhabditis elegans
Source: WormEnrichr library Coexpression Predicted GO Biological Process 2018
Set type: genes predicted for the term from their co-expression with genes already linked to it

Genes (54):
- puf-6 (Pumilio domain-containing protein 6)
- dvc-1 (DNA-dependent metalloprotease dvc-1)
- sup-17 (Disintegrin and metalloproteinase domain-containing protein 10 homolog)
- ari-1.4 (Ariadne domain-containing protein;RBR-type E3 ubiquitin transferase)
- ztf-8 (C2H2-type domain-containing protein)
- plk-1 (Serine/threonine-protein kinase plk-1)
- meg-2 (Protein meg-2)
- mrg-1 (Mortality factor related protein 1)
- let-49 (Mediator of RNA polymerase II transcription subunit 7)
- ced-9 (Apoptosis regulator ced-9)
- lin-54 (CRC domain-containing protein;Protein lin-54)
- spn-4 (RRM domain-containing protein)
- mcm-7 (DNA replication licensing factor MCM7)
- air-1 (Aurora kinase)
- nasp-2 (Tetratricopeptide SHNi-TPR domain-containing protein)
- ced-2 (Cell death abnormality protein 2;SH3 domain-containing protein)
- lag-1 (Suppressor of hairless protein homolog)
- cyk-4 (Rac GTPase-activating protein 1)
- mex-6 (Zinc finger protein mex-6)
- bath-42 (BTB and MATH domain-containing protein 42)
- gld-3 (Defective in germ line development protein 3)
- efl-1 (E2F/DP family winged-helix DNA-binding domain-containing protein)
- mei-1 (Meiotic spindle formation protein mei-1)
- cpsf-4 (Cleavage and polyadenylation specificity factor subunit 4)
- mcm-10 (Protein MCM10 homolog)
- cpna-3 (VWFA domain-containing protein)
- pig-1 (Maternal embryonic leucine zipper kinase)
- fsn-1 (F-box/SPRY domain-containing protein 1)
- pie-1 (Pharynx and intestine in excess protein 1)
- unc-59 (Septin)
- ran-1 (GTP-binding nuclear protein ran-1)
- rfc-3 (Replication factor C subunit 3)
- wee-1.3 (Membrane-associated tyrosine- and threonine-specific cdc2-inhibitory kinase wee-1.3)
- mes-4 (Histone-lysine N-methyltransferase mes-4)
- zen-4 (Kinesin-like protein)
- mex-5 (Zinc finger protein mex-5)
- inx-22 (Innexin)
- cyb-2.2 (Cyclin N-terminal domain-containing protein)
- mig-5 (Segment polarity protein dishevelled homolog mig-5)
- cyb-1 (G2/mitotic-specific cyclin-B1)
- act-2 (Actin-2)
- rad-51 (DNA repair protein RAD51 homolog)
- nyn-2 (Zc3h12a-like Ribonuclease NYN domain-containing protein)
- npp-18 (Nucleoporin SEH1)
- ssup-72 (RNA polymerase II subunit A C-terminal domain phosphatase ssup-72)
- tdpt-1 (5'-tyrosyl-DNA phosphodiesterase)
- dscc-1 (Sister chromatid cohesion protein DCC1)
- pos-1 (RNA-binding protein pos-1)
- cyb-2.1 (G2/mitotic-specific cyclin-B)
- tbp-1 (TATA-box-binding protein)
- meg-1 (Protein meg-1)
- daf-18 (Phosphatidylinositol 3,4,5-trisphosphate 3-phosphatase and dual-specificity protein phosphatase daf-18)
- bath-41 (BTB and MATH domain-containing protein 41)
- tsp-12 (Tetraspanin-12)

Gene list: positive regulation of protein serine/threonine kinase activity (GO:0071902)
